# myometrium inner circular smooth muscle layer

Organism: Mus musculus
Source: Alliance of Genome Resources curated wild-type expression
Aspect: anatomical structure

Genes expressed here (10):
- Penk (preproenkephalin): (TS28, RNA in situ) PMID:9746745
- Pthlh (parathyroid hormone-like peptide): (TS28, RNA in situ) PMID:8840192
- Acta2 (actin alpha 2, smooth muscle, aorta): (TS28, immunohistochemistry) PMID:26721931
- Oprk1 (opioid receptor, kappa 1): (TS28, RNA in situ) PMID:9746745
- Rxfp1 (relaxin/insulin-like family peptide receptor 1): (TS28, knock-in reporter) PMID:15256493
- Usp2 (ubiquitin specific peptidase 2): (TS28, immunohistochemistry) PMID:14686789
- Stc1 (stanniocalcin 1): (TS28, immunohistochemistry) PMID:11306181
- Fgf2 (fibroblast growth factor 2): (TS28, immunohistochemistry) PMID:7734143
- Oprm1 (opioid receptor, mu 1): (TS28, RNA in situ) PMID:9746745
- Gja1 (gap junction protein, alpha 1): (TS28, immunohistochemistry) PMID:32667624

Identifier: EMAPA:36458
Parent terms: part of myometrium
